phosphatase inhibitor activity
Sus scrofa, Gene Ontology annotations

Binds to and stops, prevents or reduces the activity of a phosphatase.

Identifier: GO:0019212
Parent terms: is a enzyme inhibitor activity; is a phosphatase regulator activity
Child terms with annotated genes: pseudophosphatase activity (2); protein phosphatase inhibitor activity (36)
Aspect: molecular function
Evidence codes: IBA biological aspect of ancestor; IEA electronic annotation; ISS sequence or structural similarity

Genes annotated directly (5):
- ANP32E (acidic nuclear phosphoprotein 32 family member E): enables, IBA; IEA
- ARPP19 (cAMP regulated phosphoprotein 19): enables, ISS
- ENSA (endosulfine alpha): enables, ISS
- TESC (tescalcin): enables, IBA
- URI1 (URI1 prefoldin like chaperone): enables, IBA

Genes annotated directly: enables, IEA (4):
- CTNND1 (catenin delta 1)
- PPP1R14B (protein phosphatase 1 regulatory inhibitor subunit 14B)
- PPP1R14C (protein phosphatase 1 regulatory inhibitor subunit 14C)
- STYXL1 (serine/threonine/tyrosine interacting like 1)

Further genes annotated to more specific terms (33):
- STYX (serine/threonine/tyrosine interacting protein)
- PPP1R14A (protein phosphatase 1 regulatory inhibitor subunit 14A)
- A0A286ZXU0
- PHACTR1 (phosphatase and actin regulator 1)
- PPP4R4 (protein phosphatase 4 regulatory subunit 4)
- A0A4X1U576
- PABIR1 (PP2A Aalpha (PPP2R1A) and B55A (PPP2R2A) interacting phosphatase regulator 1)
- PPP1R2 (protein phosphatase 1 regulatory inhibitor subunit 2)
- MYOZ1 (myozenin 1)
- F1SFT7
- MGAT5 (alpha-1,6-mannosylglycoprotein 6-beta-N-acetylglucosaminyltransferase)
- PPP1R26 (protein phosphatase 1 regulatory subunit 26)
- PPP1R1B (protein phosphatase 1 regulatory inhibitor subunit 1B)
- PPP1R10 (protein phosphatase 1 regulatory subunit 10)
- TIPRL (TOR signaling pathway regulator)
- PPP1R8 (protein phosphatase 1 regulatory subunit 8)
- PPP1R1A (protein phosphatase 1 regulatory inhibitor subunit 1A)
- CIP2A (cellular inhibitor of PP2A)
- PRR3 (proline rich 3)
- CRY2 (cryptochrome circadian regulator 2)
- A0A5G2QHA0
- PPP1R11 (protein phosphatase 1 regulatory inhibitor subunit 11)
- PPME1 (protein phosphatase methylesterase 1)
- PHACTR2 (phosphatase and actin regulator 2)
- ITPRID1 (ITPR interacting domain containing 1)
- PPP1R14D (protein phosphatase 1 regulatory inhibitor subunit 14D)
- PTN (pleiotrophin)
- A0A5G2QC63
- RCAN1 (regulator of calcineurin 1)
- PPP1R1C (protein phosphatase 1 regulatory inhibitor subunit 1C)
- LMTK2 (lemur tyrosine kinase 2)
- PHACTR3 (phosphatase and actin regulator 3)
- PABIR2 (PABIR family member 2)
